Organism: Homo sapiens
Source: Gene Ontology annotations
Aspect: molecular function
Evidence codes: EXP inferred from experiment; IEA electronic annotation

Genes annotated directly (2):
- PPIP5K1 (diphosphoinositol pentakisphosphate kinase 1): enables, EXP PMID:17690096; EXP PMID:17702752; EXP PMID:18981179; EXP PMID:21222653; 1 more
- PPIP5K2 (diphosphoinositol pentakisphosphate kinase 2): enables, EXP PMID:21222653; EXP PMID:29590114; IEA

GO term: inositol hexakisphosphate 1-kinase activity
Catalysis of the reaction: 1D-myo-inositol hexakisphosphate + ATP = 1-diphospho-1D-myo-inositol 2,3,4,5,6-pentakisphosphate + ADP.
Identifier: GO:0052723
Parent terms: is a inositol hexakisphosphate kinase activity
